Organism: Homo sapiens
Source: Harmonizome dataset GO Biological Process Annotations 2023
Set type: biological process
Association: gene-biological process associations from curated gene annotations
Measurement: association by literature curation

Genes (32):
- SLC6A3 (solute carrier family 6 member 3)
- SLC22A2 (solute carrier family 22 member 2)
- RALBP1 (ralA binding protein 1)
- SLC35F3 (solute carrier family 35 member F3)
- SLC25A29 (solute carrier family 25 member 29)
- SLC44A5 (solute carrier family 44 member 5)
- PDZK1 (PDZ domain containing 1)
- SLC7A6 (solute carrier family 7 member 6)
- SLC22A1 (solute carrier family 22 member 1)
- SLC18B1 (solute carrier family 18 member B1)
- SLC19A3 (solute carrier family 19 member 3)
- SLC22A4 (solute carrier family 22 member 4)
- SLC5A7 (solute carrier family 5 member 7)
- SLC19A2 (solute carrier family 19 member 2)
- SLC44A2 (solute carrier family 44 member 2 (CTL2 blood group))
- SLC67A1 (solute carrier family 67 member 1)
- AQP8 (aquaporin 8)
- SLC22A16 (solute carrier family 22 member 16)
- SLC6A12 (solute carrier family 6 member 12)
- SLC25A42 (solute carrier family 25 member 42)
- SLC6A2 (solute carrier family 6 member 2)
- SLC29A3 (solute carrier family 29 member 3)
- SLC25A26 (solute carrier family 25 member 26)
- SLC22A5 (solute carrier family 22 member 5)
- SLC44A4 (solute carrier family 44 member 4)
- TSPO2 (translocator protein 2)
- SLC47A2 (solute carrier family 47 member 2)
- SEC14L1 (SEC14 like lipid binding 1)
- SLC44A1 (solute carrier family 44 member 1)
- SLC22A3 (solute carrier family 22 member 3)
- SLC47A1 (solute carrier family 47 member 1)
- SLC29A4 (solute carrier family 29 member 4)

Gene set: organic cation transport
The directed movement of organic cations into, out of or within a cell, or between cells, by means of some agent such as a transporter or pore. Organic cations are atoms or small molecules with a positive charge which contain carbon in covalent linkage. (Gene Ontology, GO_0015695)
Link: http://amigo.geneontology.org/amigo/term/GO_0015695
